Organism: Mus musculus
Source: Mouse Genome Informatics, Mammalian Phenotype annotations of single-gene genotypes

Genes whose perturbation gives this phenotype (6):
- Csf2 (colony stimulating factor 2 (granulocyte-macrophage)): Csf2<tm1Ard>/Csf2<tm1Ard> PMID:9915988
- Alkbh1 (alkB homolog 1, histone H2A dioxygenase): Alkbh1<tm1.1Lpkn>/Alkbh1<tm1.1Lpkn> PMID:18163532
- Dlk1 (delta like non-canonical Notch ligand 1): Dlk1<tm1.2Jvs>/Dlk1<+> PMID:23059197
- Akt1 (Akt serine/threonine kinase 1): Akt1<tm1Hem>/Akt1<tm1Hem> PMID:12783884
- Ptp4a2 (protein tyrosine phosphatase 4a2): Ptp4a2<Gt(AQ0673)Wtsi>/Ptp4a2<Gt(AQ0673)Wtsi> PMID:22791713
- Slc38a4 (solute carrier family 38, member 4): Slc38a4<em#Smtb>/Slc38a4<+> PMID:31570606; Slc38a4<em#Smtb>/Slc38a4<em#Smtb> PMID:31570606

Phenotype: decreased trophoblast glycogen cell number
reduced number of the glycogen-accumulating trophoblast cells that arise in the junctional zone of the placenta
Identifier: MP:0012109
Synonyms: reduced trophoblast glycogen cell number
Parent terms: is a abnormal trophoblast glycogen cell morphology
